Transcription factor: ZC3H8 (zinc finger CCCH-type containing 8)
Species: Homo sapiens
Database: ChEA3 tissue library, prostate
Content: genes co-expressed with the factor in samples of this tissue

Co-expressed genes (300):
GDPGP1, RP11-38O23.4, BTBD7P1, HEPACAM, TNFSF13B, NPM1P40, FAM184B, HNRNPA1P54, S1PR2, TTC28, LMOD3, LRRC69, SLITRK4, NEUROD2, RPSAP48, ATAD3C, KCNJ15, NEGR1, PAQR8, UBE2W, FLVCR1, DOCK7, BICC1, TPH1, RP4-569D19.5,
FBXL18, ZNF419, LRAT, PCDHGA10, YIPF4, CNNM2, ME2, SHOX, RIPOR2, RNF24, WIPF2, USP8, RP11-44M6.3, CNOT6L, SKIL, ZNF397, FAABTP, LCMT2, NEUROD1, MLLT3, SOX11, FOXP1, RNF168, MOG, TNPO1,
PPARA, PSG2, PLCE1, SLC13A5, KCNJ2, ZNG1C, SSTR2, RRP15, HYCC1, RP11-325O24.5, RAB12, AC092933.4, PARD6B, SINHCAFP3, BTN3A2, ZNF26, NEDD9, ABL2, KIN, GPR82, STRIP2, BMPR1B, GOLM2, TRIM13, RP11-157L3.11,
GMFB, NCALD, RAD54L2, CXCL14, NABP1, SP100, KCNJ3, MSX1, RO60, ZNF121, MTND2P2, CEBPZOS, PLEKHA3, PPIAL4G, MARVELD2, INTS6, AP1M1, YAF2, CD226, NDUFV3, DNASE1, MAVS, MED28, MTND1P32, AC073065.3,
FLRT2, ZNF66, PDE11A, CD47, PCDH9, HLA-DQA1, GREM1, ANKRD54, LHFPL5, MTCYBP32, IDH2, SLITRK5, CADM1, RP11-814E24.1, RP11-1264N5.1, OXA1L, BBIP1, ADH4, ZNF660, SLC35E3, MTATP6P20, PRRG3, AL596220.1, RP5-1052M9.1, TMC2,
PHACTR1, COX6CP6, LRP2BP, ZNF891, DPPA4, RP11-226E21.4, POU5F2, GPR22, SPATA6L, LRRN3, BORCS8, KRABD5, MTND5P26, FAM9B, ANKLE1, GPM6A, MPV17L, FBXL2, MBD5, ACSM2B, FAM221A, ZNF493, TAS2R30, EFCAB13, ZFP14,
AC092881.1, CDKL1, DNMT3A, MTND2P26, MLANA, RP11-225N10.3, ZNF37A, ZNF233, ASPA, ZNF585B, POC1B, TRMT9B, SPDYA, OR11A1, CFL1P1, TPH2, CRYBB2P1, ITK, AC097721.1, EFNA5, MYLK3, MARCHF1, CACNA1D, GABRA2, TYW5,
MROH7, NXNL2, ZNF546, PGBD2, NPAP1, HYKK, FRA10AC1, ABRAXAS1, CCDC66, FAM9C, B4GALNT2, FAM47E, CHST12, ZNF667, ZDHHC15, AC069063.2, CLIP1, RPS6KA6, RP11-455G16.1, ARL17B, REL, RBMS3, ARHGAP15, GPR155, PUS7L,
PCDHGA8, PGBD4, SERPINA10, CATSPER2, RUFY2, GPR137C, PDE6A, CELF4, HACD4, PCDHB1, DMAC2L, TCAF2, TIGD1, ZNF333, AC007040.11, EI24, ZNF37BP, THAP6, ICA1L, PCDHA4, SHPRH, GPALPP1, TEX9, AGO3, SYT15,
PLEKHA5, OLA1P3, MAFF, WHAMMP2, HYCC2, KIR3DX1, GPLD1, ZNF506, KLF8, KLHL6, SHC4, MORC2, ZNF793, SLFN12L, AC000367.1, CCDC171, ZNF431, ZNF85, EFCAB6, CCDC122, DPY19L2P1, ZNF280D, SPG7, IGSF6, DELEC1,
MS4A2, CLEC2D, KCNJ5, HOOK3, FOXL2NB, EFHC1, TSPAN19, IRAK1BP1, KMO, OR7E94P, AC007000.10, SANBR, CEP43, TRIM72, RP11-474L11.5, CD302, PTH2R, ZNF557, AMN1, PPIP5K2, CLHC1, ALPK1, NIBAN3, TLCD2, CLN5,
KANSL1L, CCDC169, AKR1B15, DYNAP, ZNF674, PHC3, DDHD1, RASGEF1B, F2RL2, ACTR3C, TAC4, SLC60A2, KCNJ6, TRBV5-3, KCNV1, RP11-111M22.2, ZNF519, SLC18A1, IGFL4, AKAP19, ABCA9, N4BP2L2, CCDC30, TTC7B, RP5-1000K24.2
